GO term: positive regulation of DNA-templated transcription initiation
Species: Mus musculus
Database: Gene Ontology annotations
Description: Any process that activates or increases the frequency, rate or extent of DNA-templated transcription initiation.
Identifier: GO:2000144
Synonyms: positive regulation of DNA-dependent transcription, initiation; positive regulation of DNA-templated transcription, initiation; positive regulation of initiation of DNA-dependent transcription; positive regulation of transcription initiation, DNA-dependent
Parent terms: is a positive regulation of DNA-templated transcription; is a regulation of DNA-templated transcription initiation
Regulates: positively regulates DNA-templated transcription initiation
Child terms with annotated genes: positive regulation of transcription initiation by RNA polymerase II (69)
Aspect: biological process
Evidence codes: IEA electronic annotation; ISO sequence orthology; ISS sequence or structural similarity

Genes annotated directly (3):
- Bclaf1 (BCL2-associated transcription factor 1): involved in, ISO
- Cebpa (CCAAT/enhancer binding protein alpha): involved in, ISO
- Setx (senataxin): involved in, ISS; IEA; ISO

Genes annotated directly: involved in, IEA; ISO (5):
- Fosl1 (fos-like antigen 1)
- Jun (Jun proto-oncogene, AP-1 transcription factor subunit)
- Mitf (melanogenesis associated transcription factor)
- Rps3 (ribosomal protein S3)
- Twist1 (twist basic helix-loop-helix transcription factor 1)

Further genes annotated to more specific terms (69):
- Znhit1 (zinc finger, HIT domain containing 1)
- Nfkbia (nuclear factor of kappa light polypeptide gene enhancer in B cells inhibitor, alpha)
- Med18 (mediator complex subunit 18)
- Med26 (mediator complex subunit 26)
- Med10 (mediator complex subunit 10)
- Med31 (mediator complex subunit 31)
- Ercc1 (excision repair cross-complementing rodent repair deficiency, complementation group 1)
- Cand1 (cullin associated and neddylation disassociated 1)
- Med6 (mediator complex subunit 6)
- Med19 (mediator complex subunit 19)
- Taf10 (TATA-box binding protein associated factor 10)
- Psmc6 (proteasome (prosome, macropain) 26S subunit, ATPase, 6)
- Paxip1 (PAX interacting (with transcription-activation domain) protein 1)
- Ikzf1 (IKAROS family zinc finger 1)
- Xpa (xeroderma pigmentosum, complementation group A)
- Med28 (mediator complex subunit 28)
- Med11 (mediator complex subunit 11)
- Kat8 (K(lysine) acetyltransferase 8)
- Med27 (mediator complex subunit 27)
- Taf5 (TATA-box binding protein associated factor 5)
- Taf12 (TATA-box binding protein associated factor 12)
- Med9 (mediator complex subunit 9)
- Med20 (mediator complex subunit 20)
- Nfkb1 (nuclear factor of kappa light polypeptide gene enhancer in B cells 1, p105)
- Med16 (mediator complex subunit 16)
- Med4 (mediator complex subunit 4)
- Tbp (TATA box binding protein)
- Dhx36 (DEAH-box helicase 36)
- Pou5f1 (POU domain, class 5, transcription factor 1)
- Med30 (mediator complex subunit 30)
- Med8 (mediator complex subunit 8)
- Taf2 (TATA-box binding protein associated factor 2)
- Med13 (mediator complex subunit 13)
- Taf11 (TATA-box binding protein associated factor 11)
- Taf7 (TATA-box binding protein associated factor 7)
- Taf9 (TATA-box binding protein associated factor 9)
- Taf3 (TATA-box binding protein associated factor 3)
- Med1 (mediator complex subunit 1)
- Taf6 (TATA-box binding protein associated factor 6)
- Ercc6 (excision repair cross-complementing rodent repair deficiency, complementation group 6)
- Taf4 (TATA-box binding protein associated factor 4)
- Myc (Myc proto-oncogene, bHLH transcription factor)
- Nkx2-5 (NK2 homeobox 5)
- Gtf2a1 (general transcription factor II A, 1)
- Gtf2a2 (general transcription factor II A, 2)
- Med14 (mediator complex subunit 14)
- Med23 (mediator complex subunit 23)
- Pias1 (protein inhibitor of activated STAT 1)
- Srf (serum response factor)
- Trp53 (transformation related protein 53)
- Med7 (mediator complex subunit 7)
- Taf1 (TATA-box binding protein associated factor 1)
- Creb1 (cAMP responsive element binding protein 1)
- Med12 (mediator complex subunit 12)
- Taf8 (TATA-box binding protein associated factor 8)
- Wnt10b (WNT family member 10B)
- Med25 (mediator complex subunit 25)
- Med15 (mediator complex subunit 15)
- Med24 (mediator complex subunit 24)
- Hnf1a (HNF1 homeobox A)
- Ahr (aryl-hydrocarbon receptor)
- Sub1 (SUB1 homolog, transcriptional regulator)
- Med21 (mediator complex subunit 21)
- Med17 (mediator complex subunit 17)
- Med29 (mediator complex subunit 29)
- Med22 (mediator complex subunit 22)
- Taf13 (TATA-box binding protein associated factor 13)
- Taf4b (TATA-box binding protein associated factor 4b)
- Hnf1b (HNF1 homeobox B)
